Disease: Epiblepharon of Upper Lid
Species: Rattus norvegicus
Database: Rat Genome Database disease ontology annotations
Identifier: DOID:9000221
Synonyms: Epiblepharon of Lower Lid
Parent terms: is a eyelid disease
Evidence codes: ISO sequence orthology

Genes annotated directly (1):
- Arid1b (AT-rich interaction domain 1B): ISO from ClinVar PMID:25533962
